GO term: anatomical structure formation involved in morphogenesis
Species: Xenopus laevis
Database: Gene Ontology annotations
Description: The developmental process pertaining to the initial formation of an anatomical structure from unspecified parts. This process begins with the specific processes that contribute to the appearance of the discrete structure and ends when the structural rudiment is recognizable. An anatomical structure is any biological entity that occupies space and is distinguished from its surroundings. Anatomical structures can be macroscopic such as a carpel, or microscopic such as an acrosome.
Identifier: GO:0048646
Synonyms: formation of an anatomical structure involved in morphogenesis
Parent terms: is a developmental process; part of anatomical structure morphogenesis
Child terms with annotated genes: angiogenesis (21); formation of primary germ layer (37); somitogenesis (5); neural fold formation (1); heart valve formation (1); heart rudiment formation (1); retina layer formation (3); cellular component assembly involved in morphogenesis (4); notochord formation (3); neural crest formation (41); prechordal plate formation (2); neural fold hinge point formation (1); central nervous system formation (2); cerebellar Purkinje cell layer formation (2); cerebellar cortex formation (2); neural plate formation (2); otolith formation (1); tube formation (26); animal organ formation (6); formation of anatomical boundary (1); Spemann organizer formation (7); limb bud formation (3); trabecula formation (1); ectodermal placode formation (6); embryonic camera-type eye formation (3); kidney rudiment formation (7); primitive streak formation (1); anterior neural plate formation (1)
Aspect: biological process
Evidence codes: IEA electronic annotation; ISS sequence or structural similarity

Genes annotated directly (1):
- lhx1.L (LIM homeobox 1 L homeolog): acts upstream of or within, ISS

Genes annotated directly: acts upstream of or within, IEA (17):
dll3.L, efnb2.L, efnb2.S, ephb4.L, ephb4.S, fat3.L, fat3.S, lrp6.L, notch2.S, prox1.L, sall1.S, sall3.L, sall3.S, tcap.L, tcap.S, zfpm1.L, zfpm1.S

Further genes annotated to more specific terms (153):
sox3.S, ripply2.S, actn1.S, stat3.L, nodal1.L, fzd7.L, loxl2.L, snai2.S, foxd3.S, pak3.L, mak.L, nckap1.L, sfrp5.L, ventx1.S, lrp2.L, nrp2.S, krt12.6.S, tbx1.S, phactr4.L, tbx20.L, e2f7.S, sia1.L, sox8.S, twist1.S, zic4.S,
pbx1.S, c2h2orf49.L, pef1.L, cirbp.L, clk1.L, dhrs3.L, foxa1.S, pax8.L, edil3.L, olfm1.S, cxcr4.S, foxb1.S, foxa2.L, zic4.L, map3k7.L, pou5f3.3.L, phactr4.S, hes4.S, meis1.S, jmjd6.L, fkbp1a.L, pou5f3.2.L, vegt.L, vangl2.L, gdf3.S,
hes4.L, ripply3.S, srf.S, c1galt1.L, six1.L, ackr3.L, sox10.S, nrp2.L, tbx1.L, sox9.L, sox17a.L, foxa2.S, dvl2.L, mturn.S, c1galt1.S, zic5.S, foxd3.L, irx3.L, nlk.2.S, stat3.2.L, grem1.L, pax3.S, XB5871033.S, foxh1.L, pax7.S,
nodal2.L, zic3.L, sox10.L, qki.S, sox7.L, adprhl1.L, pdzk1ip1.S, snai2.L, ventx1.L, e2f7.L, nrp1.L, p2ry4.L, jmjd6.S, krt62.L, rab7a.L, zic5.L, zic1.S, eomes.L, id3.L, cxcr4.L, pnhd.L, sox9.S, agtpbp1.L, foxa1.L, adam11.L,
foxa4.S, nde1.S, sobp.L, XB5871033.L, ventx1.2.S, wnt1.L, id3.S, fgf8.L, wnt11b.L, irx1.L, gipc1.L, slc44a4.L, ripply2.2.S, ackr3.S, snai1.S, hesx1.L, insm1.L, cxcl12.L, sox8.L, sptbn1.L, tle4.S, aplnr.L, zic2.S, wnt8a.L, fzd3.L,
irx1.S, pax3.L, adprhl1.S, tcf21.L, zic2.L, foxa4.L, srf.L, c1h12orf43.L, not.L, e2f8.L, foxn4.S, kbtbd8.S, foxi1.L, sdc4.L, otx2.S, hey1.S, wt1.S, actn1.L, zic1.L, fzd7.S, tigd5.L, not.S, aplnr.S, klhl12.L, pax7.L,
sdc4.S, rfx2.S, fgf9.S
